Organism: Xenopus tropicalis
Source: Alliance of Genome Resources disease annotations
Further genes annotated only to more specific terms: 349
Evidence codes: IEA electronic annotation

Associated genes (11):
- hes1 (hes family bHLH transcription factor 1): implicated via orthology, IEA based on dpn (Dme)
- notch2 (notch 2): implicated via orthology, IEA based on N (Dme)
- xrcc3 (X-ray repair complementing defective repair in Chinese hamster cells 3): implicated via orthology, IEA based on XRCC3 (Hsa)
- hes2 (hes family bHLH transcription factor 2): implicated via orthology, IEA based on E(spl)m8-HLH (Dme)
- hes4 (hes family bHLH transcription factor 4): implicated via orthology, IEA based on dpn (Dme)
- xrcc1 (X-ray repair complementing defective repair in Chinese hamster cells 1): implicated via orthology, IEA based on XRCC1 (Hsa)
- snai3 (snail family zinc finger 3): implicated via orthology, IEA based on wor (Dme)
- notch3 (notch 3): implicated via orthology, IEA based on N (Dme)
- hes6.2 (hes family bHLH transcription factor 6): implicated via orthology, IEA based on E(spl)m8-HLH (Dme), E(spl)mγ-HLH (Dme)
- notch1 (notch 1 receptor): implicated via orthology, IEA based on N (Dme)
- hes3 (hairy and enhancer of split 3): implicated via orthology, IEA based on E(spl)m8-HLH (Dme), E(spl)mγ-HLH (Dme)

Disease: central nervous system cancer
A nervous system cancer that is located in the central nervous system.
Identifier: DOID:3620
Synonyms: CNS neoplasm; malignant neoplasm of central nervous system; malignant tumor of CNS
Parent terms: is a nervous system cancer; is a Central Nervous System Neoplasms
Child terms with annotated genes: brain cancer (345); central nervous system sarcoma (1); cranial nerve malignant neoplasm (2); meningioma (20); central nervous system hematologic cancer (4)
